Organism: Homo sapiens
Source: Harmonizome dataset HMDB Metabolites of Enzymes
Set type: metabolite
Association: protein-metabolite associations by manual literature curation
Measurement: association by literature curation

Genes (15):
- DRD3 (dopamine receptor D3)
- DRD5 (dopamine receptor D5)
- HTR2C (5-hydroxytryptamine receptor 2C)
- ADRA2C (adrenoceptor alpha 2C)
- HTR1B (5-hydroxytryptamine receptor 1B)
- DRD1 (dopamine receptor D1)
- HTR2A (5-hydroxytryptamine receptor 2A)
- DRD2 (dopamine receptor D2)
- CALY (calcyon neuron specific vesicular protein)
- HTR1D (5-hydroxytryptamine receptor 1D)
- HTR2B (5-hydroxytryptamine receptor 2B)
- ADRA2B (adrenoceptor alpha 2B)
- HTR1A (5-hydroxytryptamine receptor 1A)
- ADRA2A (adrenoceptor alpha 2A)
- DRD4 (dopamine receptor D4)

Set: Apomorphine
Link: http://www.hmdb.ca/metabolites/HMDB14852
